Organism: Mus musculus
Source: PathWhiz, Enrichment Map gene sets
Note: members projected from human orthologs

Genes (26):
- Adra1a (adrenergic receptor, alpha 1a)
- Atp1a1 (ATPase, Na+/K+ transporting, alpha 1 polypeptide)
- Atp1a2 (ATPase, Na+/K+ transporting, alpha 2 polypeptide)
- Atp1a3 (ATPase, Na+/K+ transporting, alpha 3 polypeptide)
- Atp1b1 (ATPase, Na+/K+ transporting, beta 1 polypeptide)
- Atp1b2 (ATPase, Na+/K+ transporting, beta 2 polypeptide)
- Atp1b3 (ATPase, Na+/K+ transporting, beta 3 polypeptide)
- Cacna1a (calcium channel, voltage-dependent, P/Q type, alpha 1A subunit)
- Cacna2d2 (calcium channel, voltage-dependent, alpha 2/delta subunit 2)
- Cacnb1 (calcium channel, voltage-dependent, beta 1 subunit)
- Chrna4 (cholinergic receptor, nicotinic, alpha polypeptide 4)
- Chrnb2 (cholinergic receptor nicotinic beta 2 subunit)
- Cyp2d22 (cytochrome P450, family 2, subfamily d, polypeptide 22)
- Drd1 (dopamine receptor D1)
- Grin1 (glutamate receptor, ionotropic, NMDA1 (zeta 1))
- Grin2a (glutamate receptor, ionotropic, NMDA2A (epsilon 1))
- Htr1a (5-hydroxytryptamine (serotonin) receptor 1A)
- Kcnd2 (potassium voltage-gated channel, Shal-related family, member 2)
- Oprm1 (opioid receptor, mu 1)
- Pcsk2 (proprotein convertase subtilisin/kexin type 2)
- Pomc (pro-opiomelanocortin-alpha)
- Scn10a (sodium channel, voltage-gated, type X, alpha)
- Scn1b (sodium channel, voltage-gated, type I, beta)
- Slc6a2 (solute carrier family 6 (neurotransmitter transporter, noradrenalin), member 2)
- Slc6a3 (solute carrier family 6 (neurotransmitter transporter, dopamine), member 3)
- Slc6a4 (solute carrier family 6 (neurotransmitter transporter, serotonin), member 4)

Pathway: Desipramine Action Pathway
Identifier: PW000425
